# epithelial tube formation (GO:0072175)

Organism: Danio rerio
Source: FishEnrichr library GO Biological Process 2018
Set type: genes annotated to a Gene Ontology biological process

Genes (13):
atp1a1a, cep290, dlx3b, dlx4b, fgf3, fgf8a, foxi1, hnf1ba, igfbp3, smo, sox9a, sox9b, sparc
